# actin filament capping (GO:0051693)

Organism: Caenorhabditis elegans
Source: WormEnrichr library GO Biological Process AutoRIF
Set type: genes linked to the term through PubMed papers that mention both

Genes (15):
- aip-1 (AN1-type domain-containing protein)
- eps-8 (SAM domain-containing protein;SH3 domain-containing protein)
- lis-1 (Lissencephaly-1 homolog)
- sos-1 (Son of sevenless homolog)
- nmy-1 (Myosin-11)
- unc-94 (Tropomodulin)
- par-3 (PDZ domain-containing protein;Partitioning defective protein 3)
- mel-11 (cGMP-dependent protein kinase interacting domain-containing protein)
- unc-34 (VASP tetramerization domain-containing protein;VASP_tetra domain-containing protein;WH1 domain-containing protein)
- unc-78 (Actin-interacting protein 1)
- let-99 (Protein let-99)
- gsnl-1 (Gelsolin-like protein 1)
- ajm-1 (Apical junction molecule;Apical junction molecule ajm-1)
- cyk-1 (WAPL domain-containing protein)
- dhc-1 (Dynein heavy chain, cytoplasmic)
